Gene set: nociceptor neuron(WBbt:0008434)
Species: Caenorhabditis elegans
Database: WormEnrichr library Anatomic Associations WormBase 2018
Set type: genes associated with an anatomical structure

Genes (98):
trpa-1, kvs-1, nphp-1, daf-25, jbts-14, daf-2, tbb-4, selt-1.1, gpc-1, die-1, che-7, srv-11, ttx-7, maph-9, nphp-4, odr-4, mks-5, hda-3, gpa-11, kqt-3, egl-43, npr-1, sra-6, dyf-11, osm-9,
grk-2, dyf-2, grld-1, ser-1, unc-103, srh-18, ugt-56, odr-8, mps-1, flp-21, ntr-1, kin-29, arr-1, ins-1, K07C11.10, mapk-15, unc-42, ntr-2, tyra-2, srx-47, gpa-1, nhr-79, sri-14, octr-1, srz-1,
lin-11, cank-26, srd-16, arrd-4, rgs-3, nlp-15, dpy-14, osm-10, hda-4, ocr-2, glp-1, inx-19, tmc-1, gpa-13, osm-3, tub-1, mir-124, odr-3, npr-2, pnc-1, gpa-6, ift-81, nlp-3, ceh-13, gpa-14,
mef-2, dcar-1, nsy-7, eat-4, qui-1, pkc-1, gpa-15, ser-3, Y55D5A.1, lite-1, dyf-3, tax-6, R102.2, unc-8, C33A12.4, peli-1, srh-10, hlh-2, sru-38, cam-1, arrd-17, egl-4, ser-5
